Organism: Homo sapiens
Source: MSigDB 2026.2.Hs, GO biological process

Members (11):
- HTR1A (5-hydroxytryptamine receptor 1A)
- TPH2 (tryptophan hydroxylase 2)
- ALDH9A1 (aldehyde dehydrogenase 9 family member A1)
- MAOA (monoamine oxidase A)
- DDC (dopa decarboxylase)
- SULT1A4 (sulfotransferase family 1A member 4)
- MAOB (monoamine oxidase B)
- ATP7A (ATPase copper transporting alpha)
- TPH1 (tryptophan hydroxylase 1)
- SULT1A3 (sulfotransferase family 1A member 3)
- RNF180 (ring finger protein 180)

Set: GOBP_SEROTONIN_METABOLIC_PROCESS
serotonin metabolic process
Exact source: GO:0042428
